Organism: Macaca mulatta
Source: Gene Ontology annotations
Aspect: cellular component
Evidence codes: IBA biological aspect of ancestor; IEA electronic annotation

Genes annotated directly (2):
- ITGA2: part of, IBA; IEA
- ITGB1: part of, IEA

GO term: integrin alpha2-beta1 complex
An integrin complex that comprises one alpha2 subunit and one beta1 subunit.
Identifier: GO:0034666
Synonyms: VLA-2 complex
Parent terms: is a integrin complex
